Drugs and their targets in the Therapeutic Target Database (DSigDB)
Organism: Homo sapiens

CHEMBL30038: inhibitor of CXCL8
CHEMBL427739: inhibitor of CXCL8
CHEMBL184637: inhibitor of CXCR1
CHEMBL24912: inhibitor of CXCR2
SB-332235: antagonist of CXCR2
CHEMBL38182: antagonist of CXCR2; drug s of CXCR2
CHEMBL201672: inhibitor of CXCR2
FCE-24517: antagonist of CXCR2
1-(2-hydroxy-4-nitrophenyl)-3-phenylurea: inhibitor of CXCR2
CHEMBL25573: inhibitor of CXCR2
CHEMBL27863: inhibitor of CXCR2
CHEMBL430376: inhibitor of CXCR2
SB-656933: antagonist of CXCR2; drug s of CXCR2
CHEMBL283736: inhibitor of CXCR2
CHEMBL239558: inhibitor of CXCR2
AGN-PC-0MZZKW: inhibitor of CXCR2, CXCR1
CHEMBL190266: inhibitor of CXCR2, CXCR1
AC1LEPBR: inhibitor of CXCR2, CXCR1
SureCN4471196: inhibitor of CXCR2, CXCR1
CHEMBL190899: inhibitor of CXCR2, CXCR1
AGN-PC-075I2L: inhibitor of CXCR2, CXCR1
AGN-PC-0MWF5Y: inhibitor of CXCR2, CXCR1
reparixin: antagonist of CXCR2, CXCR1; multitarget of CXCR2, CXCR1; inhibitor of CXCR2, CXCR1; drug s of CXCR2, CXCR1
2-[3-(1-phenylethyl)phenyl]propanoic Acid: inhibitor of CXCR2, CXCR1
2-(3-isobutylphenyl)propanoic acid: inhibitor of CXCR2, CXCR1
SCH-527123: antagonist of CXCR2, CXCR1; multitarget of CXCR2, CXCR1; drug s of CXCR2, CXCR1, MADCAM1
AMG-487: inhibitor of CXCR3
2-(2,4-diethyloctoxy)-N-[2-(2,4-diethyloctoxy)ethyl]-N-methylethanamine: antagonist of CXCR3; drug s of CXCR3
CHEMBL219075: inhibitor of CXCR4
CHEMBL375990: inhibitor of CXCR4
CHEMBL218806: inhibitor of CXCR4
CHEMBL373440: inhibitor of CXCR4
Bicyclam: antagonist of CXCR4; drug s of CXCR4
CHEMBL374862: inhibitor of CXCR4
CHEMBL376219: inhibitor of CXCR4
CHEMBL374421: inhibitor of CXCR4
CHEMBL393882: inhibitor of CXCR4
CHEMBL373637: inhibitor of CXCR4
CHEMBL1088913: antagonist of CXCR4; drug s of CXCR4
CHEMBL374108: inhibitor of CXCR4
